Organism: Homo sapiens
Source: miEAA, NPInter precursor

microRNAs (1):
hsa-mir-98

microRNA set: RP11-110I1.12
